UBC13-MMS2 complex
Mus musculus, Gene Ontology annotations

A heterodimeric ubiquitin conjugating enzyme complex that catalyzes assembly of K63-linked polyubiquitin chains. In Saccharomyces cerevisiae, the complex comprises Ubc13p and Mms2p; in human it comprises UBE2N and UBE2V1/UBE2V2; and in plants UBC35/UBC36 and UEV1A/UEV1B/UEV1C/UEV1D-4.

Identifier: GO:0031372
Synonyms: BEN-UEV1A complex
Parent terms: is a ubiquitin conjugating enzyme complex
Aspect: cellular component
Evidence codes: IEA electronic annotation; ISO sequence orthology; ISS sequence or structural similarity

Genes annotated directly (3):
- Ube2n (ubiquitin-conjugating enzyme E2N): part of, ISS; IEA; ISO
- Ube2v1 (ubiquitin-conjugating enzyme E2 variant 1): part of, ISS; ISO
- Ube2v2 (ubiquitin-conjugating enzyme E2 variant 2): part of, IEA; ISO
